Curated Gene Ontology annotations of one organism
Evidence codes: ISS sequence or structural similarity

serine-type endopeptidase activity (molecular function, GO:0004252)
- lexA (LexA repressor): enables, ISS

Organism: Verrucomicrobium spinosum DSM 4136 = JCM 18804
